Relations of Homo sapiens OR4K17 in curated interaction databases, through Pathway Commons

OR4K17 interacts with PLEC (IntAct/BioGRID) [PMID 30021884].